# abnormal type iv hypersensitivity reaction

Organism: Mus musculus (genes given as human orthologs)
Source: Harmonizome dataset MPO Gene-Phenotype Associations
Set type: phenotype
Association: gene-phenotype associations from phenotyping studies of knockout mice
Measurement: association by various assays depending on phenotype

anomaly in an antigen-elicited cellular immune reaction that results in tissue damage, but does not require Ab participation; the response is seen at the area of contact (Mammalian Phenotype Ontology, MP_0002534)

Genes (80):
F11R, APOE, SPP1, ITGB2, IDO2, TRIP10, CLEC4D, IL21R, CEBPB, PLA2G2D, IL17A, EIF2AK2, CCR1, F2RL1, NPY1R, SELP, MMP19, ICAM1, TYROBP, CLEC4E, IL1R1, IL20RB, SELE, FLG, SEMA4A,
SELL, RELB, CD28, TRPM7, PTGER4, FUT7, ANXA5, PTGER1, CD83, CCL5, RAG2, CCR5, IL15, MMP3, MST1R, SSTR4, CD207, GADD45G, VIPR2, IL3, TNF, FCER1G, CD44, IL1B, IGHM,
CCL17, IL12A, CCR7, GPR34, IFNGR2, IL27, B4GALT1, EPHB6, CD74, HLA-DMA, EEF1A2, TNFSF4, NLRP12, AHR, PGF, LAPTM5, IDO1, TSC22D3, CCL13, CXCL10, IL34, PYCARD, FBN1, NLRP3, PTGDR2,
IL12B, IFNG, IL10, MMP9, FOXP3

Link: http://www.informatics.jax.org/searches/Phat.cgi?id=MP:0002534
